# glucose catabolic process

Organism: Gallus gallus
Source: Gene Ontology annotations
Aspect: biological process
Evidence codes: IEA electronic annotation

The chemical reactions and pathways resulting in the breakdown of glucose, the aldohexose gluco-hexose.

Genes annotated directly (2):
- GCK (glucokinase): involved in, IEA
- LRP5 (LDL receptor related protein 5): involved in, IEA

Further genes annotated to more specific terms (7):
GAPDH PFKL PFKM PFKP PGAM1 PKLR TPI1

Identifier: GO:0006007
Synonyms: glucose breakdown; glucose catabolism; glucose degradation
Parent terms: is a glucose metabolic process; is a hexose catabolic process
Child terms with annotated genes: canonical glycolysis (7)
